Organism: Macaca mulatta
Source: Gene Ontology annotations
Aspect: biological process
Evidence codes: IEA electronic annotation; ISS sequence or structural similarity

Genes annotated directly (2):
- F2R (coagulation factor II thrombin receptor): involved in, IEA; ISS
- HPGD (15-hydroxyprostaglandin dehydrogenase): involved in, ISS

Genes annotated directly: involved in, IEA (8):
DGKQ F2 F2RL1 F2RL2 F2RL3 IQGAP2 PLEK VPS54

GO term: thrombin-activated receptor signaling pathway
A G protein-coupled receptor signaling pathway initiated by thrombin binding to its receptor on the surface of a target cell, and ending with the regulation of a downstream cellular process.
Identifier: GO:0070493
Synonyms: thrombin receptor signaling pathway; thrombin receptor signalling pathway
Parent terms: is a G protein-coupled receptor signaling pathway
